# Starch and Sucrose Metabolism

Organism: Rattus norvegicus
Source: PathWhiz, Enrichment Map gene sets
Note: members projected from human orthologs

Genes (11):
Hk2, Pgm2l1, Gusb, Ugdh, Pygl, Gpi, Amy2, Gck, Agl, Ugt2b1, Ugp2

Identifier: PW088364
